IMPDH1 (Homo sapiens): relations recorded in curated interaction databases

IMPDH1 interacts with ABCB10 (IntAct/BioGRID) [PMID 28514442, 33961781]; ABHD18 (IntAct/BioGRID) [PMID 28514442, 33961781]; ACSF3 (IntAct/BioGRID) [PMID 28514442, 33961781]; AGPAT5 (BioGRID) [PMID 33961781]; ANKRD9 (IntAct/BioGRID) [PMID 28514442, 30293565, 33961781]; ARHGEF39 (IntAct/BioGRID) [PMID 28514442, 33961781]; ARRDC2 (BioGRID) [PMID 33961781]; ART1 (BioGRID) [PMID 33961781]; ATG4D (IntAct/BioGRID) [PMID 28514442, 33961781]; B3GNTL1 (IntAct/BioGRID) [PMID 28514442, 33961781]; BCAT2 (BioGRID) [PMID 33961781]; BCS1L (IntAct/BioGRID) [PMID 28514442, 33961781]; BMI1 (IntAct) [PMID 34316702]; BOP1 (BioGRID) [PMID 33961781]; C1QTNF8 (BioGRID) [PMID 33961781]; CCNF (BioGRID) [PMID 36114006]; CDKN2A (BioGRID) [PMID 33961781]; CLPP (IntAct/BioGRID) [PMID 28514442]; CRCP (BioGRID) [PMID 33961781]; CSNK1D (BioGRID) [PMID 33961781]; CTPS1 (BioGRID) [PMID 26344197]; DCAF4 (IntAct/BioGRID) [PMID 28514442, 33961781]; DCAKD (IntAct/BioGRID) [PMID 28514442, 33961781]; DDIT4L (IntAct/BioGRID) [PMID 32296183]; DDX3X (BioGRID) [PMID 22939629, 26344197].
IMPDH1 interacts with DDX5 (BioGRID) [PMID 26344197]; DLST (BioGRID) [PMID 35831314]; DLX1 (BioGRID) [PMID 33961781]; DNAH14 (BioGRID) [PMID 33961781]; DNAJC11 (BioGRID) [PMID 33961781]; DPH1 (IntAct/BioGRID) [PMID 28514442, 33961781]; DUSP21 (BioGRID) [PMID 27432908]; EDF1 (BioGRID) [PMID 26344197]; EMC2 (IntAct/BioGRID) [PMID 26496610]; ENDOV (BioGRID) [PMID 33961781]; ESR1 (IntAct/BioGRID) [PMID 31527615]; FAM120B (IntAct/BioGRID) [PMID 28514442, 33961781]; FASN (BioGRID) [PMID 26186194]; FKBP4 (IntAct) [PMID 14638689, 20188096]; GATA2 (IntAct/BioGRID) [PMID 28514442, 33961781]; GMNN (IntAct/BioGRID) [PMID 21988832]; GMPS (BioGRID) [PMID 26344197]; GTPBP8 (IntAct/BioGRID) [PMID 28514442]; GUCD1 (IntAct/BioGRID) [PMID 28514442, 33961781]; HLTF (BioGRID) [PMID 33961781]; HMGCS1 (BioGRID) [PMID 26344197]; HOXB7 (BioGRID) [PMID 26186194]; HOXB8 (BioGRID) [PMID 33961781]; HSDL1 (IntAct/BioGRID) [PMID 28514442]; HSP90AA1 (IntAct) [PMID 14638689].
IMPDH1 interacts with HSPA1A (IntAct) [PMID 14638689]; HSPA1B (IntAct) [PMID 14638689]; HSPBAP1 (BioGRID) [PMID 33961781]; HTRA1 (BioGRID) [PMID 21988832]; IBA57 (IntAct/BioGRID) [PMID 28514442, 33961781]; IMPDH2 (IntAct/BioGRID) [PMID 22863883, 22939629, 26186194, 26344197, 28514442, 32296183 and 2 more]; KDM6B (BioGRID) [PMID 30224337]; KLHDC3 (BioGRID) [PMID 33961781]; KLHDC8B (IntAct/BioGRID) [PMID 28514442, 33961781]; KLHL2 (IntAct/BioGRID) [PMID 28514442, 33961781]; LACTB (BioGRID) [PMID 33961781]; LAMP2 (BioGRID) [PMID 22863883]; LCMT2 (IntAct/BioGRID) [PMID 28514442, 33961781]; LIMK1 (IntAct/BioGRID) [PMID 32707033]; LINC02875 (BioGRID) [PMID 26186194]; LRRC8E (IntAct/BioGRID) [PMID 28514442, 33961781]; MAFB (BioGRID) [PMID 31822558]; METTL22 (IntAct/BioGRID) [PMID 28514442, 33961781]; MGST3 (BioGRID) [PMID 33961781]; MMGT1 (IntAct/BioGRID) [PMID 26496610]; MOK (IntAct/BioGRID) [PMID 28514442, 33961781]; MRM2 (IntAct/BioGRID) [PMID 28514442, 33961781]; MTCH1 (IntAct/BioGRID) [PMID 28514442, 33961781]; MTCH2 (IntAct/BioGRID) [PMID 28514442, 33961781]; MTMR8 (IntAct/BioGRID) [PMID 28514442, 33961781].
IMPDH1 interacts with MYO1C (IntAct/BioGRID) [PMID 26496610]; NDUFC2 (IntAct/BioGRID) [PMID 28514442]; NDUFS7 (BioGRID) [PMID 33961781]; NOL9 (BioGRID) [PMID 33961781]; NOP9 (BioGRID) [PMID 26344197]; NR2E1 (BioGRID) [PMID 26186194]; NTRK1 (BioGRID) [PMID 25921289]; NUDCD1 (IntAct) [PMID 29021621]; OGT (BioGRID) [PMID 32994395]; PARP1 (BioGRID) [PMID 35271311]; PEX6 (IntAct/BioGRID) [PMID 28514442, 33961781]; PIAS2 (IntAct/BioGRID) [PMID 32296183]; PIP5K1A (IntAct/BioGRID) [PMID 28514442, 33961781]; PLEKHA4 (BioGRID) [PMID 31091453]; PODXL (IntAct/BioGRID) [PMID 28514442, 33961781]; POLL (BioGRID) [PMID 26186194]; PRKAR1B (BioGRID) [PMID 33961781]; PRKN (BioGRID) [PMID 35256949]; PRNP (BioGRID) [PMID 36543142]; PUSL1 (IntAct/BioGRID) [PMID 28514442, 33961781]; RAD54L2 (IntAct/BioGRID) [PMID 32296183]; RAF1 (BioGRID) [PMID 36244648]; RBPJ (BioGRID) [PMID 36129980]; RNF4 (IntAct/BioGRID) [PMID 32296183]; RUNX2 (BioGRID) [PMID 33961781].
IMPDH1 interacts with SCRT1 (BioGRID) [PMID 33961781]; SDHC (IntAct/BioGRID) [PMID 28514442, 33961781]; SEC16A (IntAct/BioGRID) [PMID 26496610]; SETD4 (BioGRID) [PMID 33961781]; SFXN2 (BioGRID) [PMID 33961781]; SH3KBP1 (BioGRID) [PMID 26344197]; SKP2 (IntAct/BioGRID) [PMID 28514442, 33961781]; SLC25A14 (IntAct/BioGRID) [PMID 28514442, 33961781]; SLC25A32 (BioGRID) [PMID 33961781]; SLC25A39 (BioGRID) [PMID 33961781]; SLC25A40 (BioGRID) [PMID 33961781]; SLC25A44 (IntAct/BioGRID) [PMID 28514442, 33961781]; SMCR8 (IntAct/BioGRID) [PMID 28514442, 33961781]; SNU13 (BioGRID) [PMID 26344197]; SOST (IntAct/BioGRID) [PMID 28514442, 33961781]; SPANXN3 (BioGRID) [PMID 26186194]; STK19 (IntAct/BioGRID) [PMID 28514442, 33961781]; TCL1B (BioGRID) [PMID 26186194]; TGFB1 (BioGRID) [PMID 27684187]; TMEM11 (IntAct/BioGRID) [PMID 28514442]; TMEM70 (BioGRID) [PMID 33961781]; TOP3B (BioGRID) [PMID 35748872]; TRIM6 (IntAct/BioGRID) [PMID 28514442, 33961781]; TRIM67 (BioGRID) [PMID 36215168]; TXNDC5 (BioGRID) [PMID 26186194].
IMPDH1 interacts with UBE2I (BioGRID) [PMID 32296183]; UBL7 (BioGRID) [PMID 26344197]; VAX2 (BioGRID) [PMID 26186194]; WDR25 (IntAct/BioGRID) [PMID 28514442, 33961781]; WDR76 (IntAct/BioGRID) [PMID 28514442, 33961781]; XRCC3 (IntAct/BioGRID) [PMID 26496610]; XRCC6 (BioGRID) [PMID 22863883]; ZNF704 (IntAct/BioGRID) [PMID 28514442]; ZRANB1 (BioGRID) [PMID 35944360]; ZRANB3 (IntAct/BioGRID) [PMID 28514442, 33961781].